lung-brain developmental disorder
Rattus norvegicus, Alliance of Genome Resources disease annotations

A syndrome characterized by early-onset respiratory distress, chronic hypoxemia, diffuse parenchymal lung abnormalities on chest imaging, and developmental delay, with speech and language development more severely affected, that has material basis in homozygous or compound heterozygous mutations in the TMEM63B gene on chromosome 6p21.

Identifier: DOID:0070804
Synonyms: LBDD
Parent terms: is a autosomal recessive disease; is a syndrome; is a lung disease; is a Developmental Disabilities
Evidence codes: IEA electronic annotation

Associated genes (1):
- Tmem63b (transmembrane protein 63B): implicated via orthology, IEA based on TMEM63B (Hsa)
